Gene set: MP:0008814 decreased nerve conduction velocity
Species: Mus musculus
Database: Enrichr library MGI Mammalian Phenotype 2017
Set type: genes associated with a phenotype

Genes (26):
- Cacnb4 (calcium channel, voltage-dependent, beta 4 subunit)
- Canx (calnexin)
- Cd86 (CD86 antigen)
- Cntnap1 (contactin associated protein-like 1)
- Ebf2 (early B cell factor 2)
- Egr2 (early growth response 2)
- Erbin (Erbb2 interacting protein)
- Fgd4 (FYVE, RhoGEF and PH domain containing 4)
- Fig4 (FIG4 phosphoinositide 5-phosphatase)
- Gars1 (glycyl-tRNA synthetase 1)
- Gdap1 (ganglioside-induced differentiation-associated-protein 1)
- Gnpat (glyceronephosphate O-acyltransferase)
- Lama2 (laminin, alpha 2)
- Lpin1 (lipin 1)
- Lrsam1 (leucine rich repeat and sterile alpha motif containing 1)
- Ndrg1 (N-myc downstream regulated gene 1)
- Nfasc (neurofascin)
- Nrcam (neuronal cell adhesion molecule)
- Phyh (phytanoyl-CoA hydroxylase)
- Plec (plectin)
- Mbp (myelin basic protein)
- Prx (periaxin)
- Pmp22 (peripheral myelin protein 22)
- Scn8a (sodium channel, voltage-gated, type VIII, alpha)
- Sh3tc2 (SH3 domain and tetratricopeptide repeats 2)
- Tnr (tenascin R)
